Organism: Xenopus tropicalis
Source: Gene Ontology annotations
Aspect: biological process
Evidence codes: IEA electronic annotation

Genes annotated directly: acts upstream of or within, IEA (15):
- bmp2 (bone morphogenetic protein 2)
- bmp4 (bone morphogenetic protein 4)
- bmp7 (bone morphogenetic protein 7, gene 1)
- ccn1 (cellular communication network factor 1)
- ccn1l (cellular communication network factor 1 like)
- cd40 (CD40 molecule, TNF receptor superfamily member 5)
- ereg (epiregulin)
- kdm1a (lysine (K)-specific demethylase 1A)
- lck (LCK proto-oncogene, Src family tyrosine kinase)
- mtor (mechanistic target of rapamycin kinase)
- notch2 (notch 2)
- notch3 (notch 3)
- runx1 (RUNX family transcription factor 1)
- tnfrsf11a (tumor necrosis factor receptor superfamily member 11a)
- zbtb16 (zinc finger and BTB domain containing 16)

Further genes annotated to more specific terms (175):
adm, adra1d, adrb1, aggf1, agrp, ambra1, amigo1, amigo2, amigo3, aplnr, atp6v1h, atpsckmt, avpr1a, avpr1b, avpr2, avpr2c, batf, bcl6, bmpr1b, bmpr2, cd80, cd86, cfap20, cgas, chodl,
chrm3, clstn1, clstn2, clstn3, crh, crh.2, cst7, cyrib, dab2, dbn1, dbnl, dct, def8, dock8, edn1, edn2, edn3, f2, f2r, fmr1, fosl1, foxd3, frmd8, frx1l, fxr1,
gata2, gdf5, gp5, gpr183.2, hcrt, hhla2, hmces, hrh1, hrh2, hspd1, hsph1, icos, igf2, igf3, ikbke, il17ra, il17rc, il17re, il17rel, il34, inpp5d, insl5, jak2, kars1, kdr,
kdrl, klhl25, LOC100489320, LOC100491693, LOC100495962, LOC100496873, LOC101731191, LOC101733659, LOC101734770, LOC105948244, LOC108645255, LOC116409470, loxl2, lrrc15, lrrc24, lrrc4b, lrrtm1, lrrtm4, lurap1, mavs, mhc2-daa, mhc2-dab, mhc2-dcb, mhc2-dma, mtdh,
mtpn, mydgf, myf5, myf6, myod1, myog, nell1, neurl1, neurl3, nmu, nr2c2, numb, numbl, obscn, olfm1, oxtr, p2rx7, p2rx7.2, panx1, panx2, panx3, pdcd1lg2, plxnb1, plxnb2, plxnb3,
plxnc1, plxnd1, ppp2r3c, rapgef3, ripk2, rnf10, rtn4rl1, rtn4rl2, sash3, sema4d, serpine1, serpinf1, serpinf2, slitrk1, slitrk2, slitrk3, slitrk4, slitrk5, slitrk6, sox6, sox9, srpx2, ss18l1, sting1, sulf1,
sulf2, svep1, syndig1, tbk1, tbxa2r, tek, tesc, tiam1, tie1, tirap, tlr3, tlr7, tlr8, tlr9, tmem119, tmem64, tnfrsf14, tnfsf11, tnfsf13, tp53bp1, trpm8, ttn, XB5720005, zfyve27, znf335

GO term: positive regulation of multicellular organismal process
Any process that activates or increases the frequency, rate or extent of an organismal process, any of the processes pertinent to the function of an organism above the cellular level; includes the integrated processes of tissues and organs.
Identifier: GO:0051240
Synonyms: up regulation of multicellular organismal process; up-regulation of multicellular organismal process; upregulation of multicellular organismal process
Parent terms: is a positive regulation of biological process; is a regulation of multicellular organismal process
Regulates: positively regulates multicellular organismal process
Child terms with annotated genes: positive regulation of cytokine production (33); positive regulation of epithelial to mesenchymal transition (3); positive regulation of muscle hypertrophy (1); positive regulation of nervous system process (4); positive regulation of embryonic development (1); positive regulation of ossification (3); positive regulation of bone resorption (3); positive regulation of vasoconstriction (9); positive regulation of muscle contraction (7); positive regulation of organ growth (1); positive regulation of behavior (3); positive regulation of muscle organ development (4); positive regulation of coagulation (4); positive regulation of cell activation (33); positive regulation of corticotropin secretion (2); positive regulation of nervous system development (46); positive regulation of cartilage development (5); positive regulation of cold-induced thermogenesis (1); positive regulation of retina development in camera-type eye (1); positive regulation of blood circulation (2); positive regulation of hemopoiesis (8); positive regulation of vasculature development (10)
